Gene set: MP_ABNORMAL_INTERLEUKIN_SECRETION
Species: Mus musculus
Database: MSigDB 2026.2.Mm, Mammalian Phenotype Ontology
Description: anomaly in the production or cellular release of soluble factors which stimulate growth-related activities of leukocytes and other cell types, that can act to enhance cell proliferation and differentiation, DNA synthesis, secretion of other biologically active molecules and responses to immune and inflammatory stimuli
Exact source: MP:0008568

Members (481):
1700016L21Rik, Abcg1, Abhd16a, Abraxas2, Ackr4, Acp1, Acss2, Adam17, Adamts14, Adora2a, Adora2b, Ahnak, Aim2, Aire, Alox8, Apba3, Apc, Apoe, Arhgef5, Arhgef6, Arl4d, Arrb2, Ash1l, Atf3, Atg16l1,
Atg9a, Atm, AW112010, Azi2, B2m, B3gnt2, B3gnt6, Bag4, Batf, Bcl2l1, Bcl3, Bhlhe40, Bhlhe41, Birc3, Blk, Bpi, Bpifa1, Brcc3, Btla, C3ar1, C9, Cacnb3, Cacnb4, Cadm1, Card11,
Card9, Carmil2, Casp12, Casp4, Cblb, Cc2d1a, Ccl2, Ccl5, Ccr1, Ccr2, Ccr4, Ccr5, Ccr6, Ccrl2, Cd14, Cd19, Cd1d1, Cd200r1, Cd209b, Cd274, Cd28, Cd300a, Cd300lf, Cd36, Cd44,
Cd6, Cd74, Cd84, Cebpb, Chi3l1, Chia1, Cish, Clec4b1, Clec4d, Clec4e, Clec4n, Clic4, Clnk, Cmah, Cnpy3, Col10a1, Coro1a, Crtam, Ctla4, Ctse, Ctss, Cul5, Cxcl16, Cxcl5, Dbnl,
Ddx46, Dennd1b, Dgka, Dgkz, Dhx58, Dmd, Dpp3, Drd2, Dtx1, Dusp1, Dusp10, Dusp22, Dusp4, E2f1, Ebi3, Efs, Eif2ak2, Enpp3, Exph5, F3, Fam76b, Fas, Fastk, Fbn1, Fcer1g,
Fcmr, Flg, Flt3, Fos, Fpr2, Fyb1, Fyn, Gadd45b, Gbp5, Gfi1, Gimap5, Gnai2, Gnptab, Gpr108, Gpr15, Gpr34, Gpr65, Gpr84, Grem2, Grn, Gsdmd, Gstt2, Gt(ROSA)26Sor, H2-Ab1, Havcr1,
Hck, Hcst, Hdac11, Hdac6, Hif1a, Hivep3, Hrh1, Hsh2d, Hspa1b, Hspb1, Icos, Icosl, Ido1, Ido2, Ifi204, Ifi44, Ifih1, Ifit2, Ifnar1, Ifnb1, Ifng, Ifngr1, Igha, Ikbkb, Ikbkg,
Il10rb, Il12b, Il12rb2, Il13, Il13ra2, Il15, Il15ra, Il17a, Il17b, Il17c, Il17f, Il17ra, Il17rb, Il17rc, Il19, Il1a, Il1b, Il1r1, Il1rap, Il1rl1, Il1rl2, Il1rn, Il20rb, Il21r, Il22,
Il23a, Il23r, Il25, Il27ra, Il2rg, Il33, Il36g, Il4, Il4ra, Il5, Il6, Il6st, Ing4, Irak2, Irak3, Irak4, Irf5, Itgax, Itk, Klhdc10, Klra17, Klra8, Klrc1, Krt1, Lacc1,
Laptm5, Lat, Lat2, Lcp1, Lcp2, Lep, Lepr, Lgals1, Lgals3, Lgmn, Lif, Lig4, Lpar2, Ltbr, Ly96, Maf, Malt1, Map3k8, Map4k1, Map4k3, Mapk3, Mapkapk2, Marchf1, Marchf2, Marchf7,
Mark2, Mavs, Mbp, Mbtps1, Mefv, Mex3c, Mgat5, Mgl2, Mif, Mir125a, Mir146, Mir155, Mir21a, Mir378b, Mmp28, Mmp7, Mmp9, Mog, Mospd2, Ms4a4a, Ms4a7, Msr1, Mtdh, Muc2, Muc5b,
Mus81, Myd88, N4bp1, Naip5, Nampt, Nckap1l, Ncoa3, Ndfip1, Ndrg2, Nedd4, Nek7, Nfatc1, Nfatc2, Nfatc2ip, Nfil3, Nfkb1, Nfkb2, Nfkbib, Nfkbid, Nfkbiz, Nlrc4, Nlrc5, Nlrp10, Nlrp1a, Nlrp1b,
Nlrp3, Nlrp6, Nlrx1, Nme2, Nod1, Nod2, Notch2, Nox4, Nrip1, Nucb2, Orai1, P2rx7, Pbk, Pcsk1, Pdcd1lg2, Peli1, Peli2, Pgam5, Pglyrp1, Pglyrp2, Pglyrp3, Pglyrp4, Pi4ka, Pik3cg, Pilrb1,
Pim2, Pink1, Pip4k2c, Pla2g2d, Plcd1, Pld3, Pomc, Pou2af1, Pparg, Ppargc1a, Ppia, Ppp3ca, Prap1, Prdm11, Prdx5, Prf1, Prkcd, Prkcq, Prkd2, Ptgdr, Ptpn2, Ptpn22, Pycard, Rabgef1, Rad50,
Rap1a, Rasal3, Rasgrf2, Rbpj, Retnla, Rftn1, Rgcc, Rgs16, Rhbdd1, Rhbdd3, Ripk2, Rnf122, Rnf128, Rnf39, Rora, Rsad2, Samsn1, Sash3, Sbsn, Sdc1, Selenok, Serpinb1a, Sesn1, Sgms1, Sh2d1a,
Sh2d2a, Sh2d3c, Sh3bp2, Sh3yl1, Sigirr, Siglec1, Sirt7, Sit1, Skap1, Slamf6, Slc15a4, Slc29a2, Slc33a1, Slc37a2, Slfn8, Slpi, Smad3, Smcr8, Socs2, Socs3, Socs4, Sod1, Spink7, Spp1, Sqstm1,
Sstr4, Stat1, Stat4, Stat6, Stim1, Stk17b, Stk38, Stk4, Sucnr1, Tank, Tarm1, Tax1bp1, Tbk1, Tbx21, Tespa1, Tfpi2, Thbs1, Ticam1, Ticam2, Tigit, Timd2, Timd4, Tirap, Tlr1, Tlr2,
Tlr4, Tlr5, Tlr6, Tlr7, Tlr8, Tlr9, Tmem106a, Tmem219, Tnf, Tnfaip3, Tnfaip8, Tnfaip8l2, Tnfrsf10b, Tnfrsf14, Tnfrsf18, Tnfrsf1a, Tnfrsf1b, Tnfrsf21, Tnfrsf9, Tnfsf10, Tnfsf11, Tnfsf12, Tnfsf13, Tnfsf14, Tnfsf4,
Tnip1, Tollip, Tradd, Traf3ip2, Traf6, Trafd1, Trib1, Tril, Trim8, Trpm2, Trpv1, Tsc22d3, Tslp, Tusc2, Tyrobp, Unc93b1, Usp13, Usp18, Usp25, Usp49, Vav1, Vdr, Vipr2, Vsig4, Vsir,
Vstm5, Vtcn1, Yod1, Zap70, Zc3h12a, Zc3h12d
